regulation of microtubule-based process
Homo sapiens, Harmonizome dataset GO Biological Process Annotations 2023

Any process that modulates the frequency, rate or extent of any cellular process that depends upon or alters the microtubule cytoskeleton. (Gene Ontology, GO_0032886)

Link: http://amigo.geneontology.org/amigo/term/GO_0032886
Set type: biological process
Association: gene-biological process associations from curated gene annotations
Measurement: association by literature curation

Genes (42):
PRKAA2, CDK2AP2, ROCK1, APC, BICD1, CLASP1, IGBP1, EFNA5, BICD2, MAP6D1, MAP6, MACF1, CYLD, ATF5, MCM2, MAPT, TAOK1, CAMSAP3, HDAC6, MID1, GSK3B, FAM107A, FRMPD2, CCNL2, MPDZ,
MARK4, DIAPH1, IFT54, PRKAA1, PHLDB2, PATJ, ERBB2, CLASP2, AURKA, TPPP, MAP10, PHLDB1, EPHA3, TRIM36, MARK2, KLHL42, MEMO1
